# FAD binding

Organism: Canis lupus familiaris
Source: Gene Ontology annotations
Aspect: molecular function
Evidence codes: IBA biological aspect of ancestor; IDA direct assay; IEA electronic annotation; ISS sequence or structural similarity

Binding to the oxidized form, FAD, of flavin-adenine dinucleotide, the coenzyme or the prosthetic group of various flavoprotein oxidoreductase enzymes.

Genes annotated directly (2):
- CYB5R3 (cytochrome b5 reductase 3): enables, IDA PMID:16814740; IBA; IEA
- DUOX1 (dual oxidase 1): enables, ISS; IEA

Genes annotated directly: enables, IEA (27):
- ACOX1 (acyl-CoA oxidase 1)
- ACOX2 (acyl-CoA oxidase 2)
- ACOX3 (acyl-CoA oxidase 3, pristanoyl)
- ACOXL (acyl-CoA oxidase like)
- AOX2 (aldehyde oxidase 2)
- AOX4 (aldehyde oxidase 4)
- COQ6 (coenzyme Q6, monooxygenase)
- D2HGDH (D-2-hydroxyglutarate dehydrogenase)
- DAO (D-amino acid oxidase)
- DDO (D-aspartate oxidase)
- DHCR24 (24-dehydrocholesterol reductase)
- ERO1A (endoplasmic reticulum oxidoreductase 1 alpha)
- ERO1B (endoplasmic reticulum oxidoreductase 1 beta)
- GULO (gulonolactone (L-) oxidase)
- KMO (kynurenine 3-monooxygenase)
- LDHD (lactate dehydrogenase D)
- MICAL1 (microtubule associated monooxygenase, calponin and LIM domain containing 1)
- MICAL2 (microtubule associated monooxygenase, calponin and LIM domain containing 2)
- MICAL3 (microtubule associated monooxygenase, calponin and LIM domain containing 3)
- MTHFR (methylenetetrahydrofolate reductase)
- MTRR (5-methyltetrahydrofolate-homocysteine methyltransferase reductase)
- NDOR1 (NADPH dependent diflavin oxidoreductase 1)
- NQO2 (N-ribosyldihydronicotinamide:quinone dehydrogenase 2)
- PCYOX1 (prenylcysteine oxidase 1)
- QSOX1 (quiescin sulfhydryl oxidase 1)
- SQLE (squalene epoxidase)
- XDH (xanthine dehydrogenase)

Genes annotated directly: enables, IBA; IEA (9):
- CRY1 (cryptochrome circadian regulator 1)
- CYB5R2 (cytochrome b5 reductase 2)
- MMACHC (metabolism of cobalamin associated C)
- SQOR (sulfide quinone oxidoreductase)
- CYB5R1 (cytochrome b5 reductase 1)
- AIFM1 (apoptosis inducing factor mitochondria associated 1)
- CRY2 (cryptochrome circadian regulator 2)
- PRODH2 (proline dehydrogenase 2)
- LOC477562 (proline dehydrogenase 1, mitochondrial)

Identifier: GO:0071949
Synonyms: oxidized flavin adenine dinucleotide binding; oxidized flavine-adenine dinucleotide binding
Parent terms: is a flavin adenine dinucleotide binding
